CCNA2 (Homo sapiens): relations recorded in MSigDB transcription factor motif sets

CCNA2 has its expression controlled by ATF2 [PMID 9511728, 10777595, 12121977]; ATF3; CREB1; JUN [PMID 12052899, 17347653]; NRF1; PAX4.